Organism: Homo sapiens
Source: miEAA, miRTarBase mature

microRNAs (9):
hsa-miR-4721, hsa-miR-7107-5p, hsa-miR-2467-3p, hsa-miR-492, hsa-miR-6735-3p, hsa-miR-5088-5p, hsa-miR-181a-5p, hsa-miR-21-5p, hsa-miR-1234-3p

microRNA set: TCF21
